Organism: Mus musculus
Source: Gene Ontology annotations
Aspect: biological process
Evidence codes: IBA biological aspect of ancestor; IDA direct assay; IMP mutant phenotype; ISO sequence orthology; ISS sequence or structural similarity

Genes annotated directly (11):
- Fcer1g (Fc receptor, IgE, high affinity I, gamma polypeptide): acts upstream of or within, IMP PMID:11911824
- Clec4a4 (C-type lectin domain family 4, member a4): involved in, ISO
- Clec4a2 (C-type lectin domain family 4, member a2): involved in, ISS; ISO
- Mfsd6 (major facilitator superfamily domain containing 6): acts upstream of or within, IDA PMID:17010536 | involved in, IBA
- Mpeg1 (macrophage expressed gene 1): involved in, IDA PMID:37347855
- Clec4a3 (C-type lectin domain family 4, member a3): involved in, ISO
- Clec4a1 (C-type lectin domain family 4, member a1): involved in, ISO
- H2-K1 (histocompatibility 2, K1, K region): acts upstream of or within, IDA PMID:16461341
- Fcgr1 (Fc receptor, IgG, high affinity I): acts upstream of or within, IMP PMID:11911824
- Fcgr3 (Fc receptor, IgG, low affinity III): acts upstream of or within, IMP PMID:11911824
- Ifi30 (interferon gamma inducible protein 30): involved in, IMP PMID:20538950

Further genes annotated to more specific terms (2):
- Lgmn (legumain)
- Tapbp (TAP binding protein)

GO term: antigen processing and presentation of exogenous peptide antigen via MHC class I
The process in which an antigen-presenting cell expresses a peptide antigen of exogenous origin on its cell surface in association with an MHC class I protein complex. The peptide antigen is typically, but not always, processed from a whole protein. Class I here refers to classical class I molecules.
Identifier: GO:0042590
Synonyms: antigen presentation, exogenous antigen via major histocompatibility complex class I; antigen presentation, exogenous antigen via MHC class I; exogenous peptide antigen processing and presentation via MHC class I
Parent terms: is a antigen processing and presentation of peptide antigen via MHC class I; is a antigen processing and presentation of exogenous peptide antigen
Child terms with annotated genes: antigen processing and presentation of exogenous peptide antigen via MHC class I, TAP-dependent (3)
